# GTPase activating protein binding

Organism: Canis lupus familiaris
Source: Gene Ontology annotations
Aspect: molecular function
Evidence codes: IBA biological aspect of ancestor; IEA electronic annotation

Binding to a GTPase activating protein.

Genes annotated directly (1):
- NKIRAS2 (NFKB inhibitor interacting Ras like 2): enables, IBA; IEA

Genes annotated directly: enables, IEA (7):
CDH1 FMNL1 FMNL3 GAPVD1 NKIRAS1 PIN1 PLXNB1

Identifier: GO:0032794
Synonyms: GAP binding
Parent terms: is a protein binding
